Organism: Candidozyma auris
Source: Gene Ontology annotations
Aspect: biological process
Evidence codes: IEA electronic annotation

Genes annotated directly (2):
- ELM1: acts upstream of or within, IEA
- B9J08_002611: acts upstream of or within, IEA

GO term: cell growth mode switching, monopolar to bipolar
The process in which a cell switches from monopolar cell growth to bipolar cell growth.
Identifier: GO:0051523
Parent terms: is a establishment of bipolar cell polarity; is a regulation of direction of cell growth
